GO term: L-aspartate transmembrane transport
Species: Caenorhabditis elegans
Database: Gene Ontology annotations
Description: The directed movement of L-aspartate across a membrane by means of some agent such as a transporter or a pore.
Identifier: GO:0070778
Parent terms: is a aspartate transmembrane transport; is a L-alpha-amino acid transmembrane transport
Aspect: biological process
Evidence codes: IEA electronic annotation

Genes annotated directly (3):
- slc-25A18.1 (Mitochondrial glutamate carrier 1): involved in, IEA
- K02F3.2 (putative calcium-binding mitochondrial carrier K02F3.2): involved in, IEA
- slc-25A18.2 (SLC (SoLute Carrier) homolog): involved in, IEA
